Organism: Homo sapiens
Source: Harmonizome dataset HMDB Metabolites of Enzymes
Set type: metabolite
Association: protein-metabolite associations by manual literature curation
Measurement: association by literature curation

Genes (108):
- AGK (acylglycerol kinase)
- AKAP13 (A-kinase anchoring protein 13)
- ARAF (A-Raf proto-oncogene, serine/threonine kinase)
- ARHGAP29 (Rho GTPase activating protein 29)
- ARHGAP45 (Rho GTPase activating protein 45)
- ARHGEF2 (Rho/Rac guanine nucleotide exchange factor 2)
- ARHGEF28 (Rho guanine nucleotide exchange factor 28)
- AWAT1 (acyl-CoA wax alcohol acyltransferase 1)
- AWAT2 (acyl-CoA wax alcohol acyltransferase 2)
- BRAF (B-Raf proto-oncogene, serine/threonine kinase)
- CDC42BPA (CDC42 binding protein kinase alpha)
- CDC42BPB (CDC42 binding protein kinase beta)
- CDC42BPG (CDC42 binding protein kinase gamma)
- CDIPT (CDP-diacylglycerol--inositol 3-phosphatidyltransferase)
- CDS1 (CDP-diacylglycerol synthase 1)
- CDS2 (CDP-diacylglycerol synthase 2)
- CEL (carboxyl ester lipase)
- CHPT1 (choline phosphotransferase 1)
- CIT (citron rho-interacting serine/threonine kinase)
- DAGLA (diacylglycerol lipase alpha)
- DAGLB (diacylglycerol lipase beta)
- DEF8 (differentially expressed in FDCP 8 homolog)
- DGAT1 (diacylglycerol O-acyltransferase 1)
- DGAT2 (diacylglycerol O-acyltransferase 2)
- DGAT2L6 (diacylglycerol O-acyltransferase 2 like 6)
- DGKA (diacylglycerol kinase alpha)
- DGKB (diacylglycerol kinase beta)
- DGKD (diacylglycerol kinase delta)
- DGKE (diacylglycerol kinase epsilon)
- DGKG (diacylglycerol kinase gamma)
- DGKH (diacylglycerol kinase eta)
- DGKI (diacylglycerol kinase iota)
- DGKK (diacylglycerol kinase kappa)
- DGKQ (diacylglycerol kinase theta)
- GAL3ST1 (galactose-3-O-sulfotransferase 1)
- GMIP (GEM interacting protein)
- KSR1 (kinase suppressor of ras 1)
- KSR2 (kinase suppressor of ras 2)
- LIPC (lipase C, hepatic type)
- LIPE (lipase E, hormone sensitive type)
- LIPF (lipase F, gastric type)
- LIPG (lipase G, endothelial type)
- LPL (lipoprotein lipase)
- MOGAT1 (monoacylglycerol O-acyltransferase 1)
- MOGAT2 (monoacylglycerol O-acyltransferase 2)
- MOGAT3 (monoacylglycerol O-acyltransferase 3)
- MYO9B (myosin IXB)
- PCYT1A (phosphate cytidylyltransferase 1A, choline)
- PGS1 (phosphatidylglycerophosphate synthase 1)
- PITPNM1 (phosphatidylinositol transfer protein membrane associated 1)
- PLCB1 (phospholipase C beta 1)
- PLCB2 (phospholipase C beta 2)
- PLCB3 (phospholipase C beta 3)
- PLCB4 (phospholipase C beta 4)
- PLCD1 (phospholipase C delta 1)
- PLCD3 (phospholipase C delta 3)
- PLCD4 (phospholipase C delta 4)
- PLCE1 (phospholipase C epsilon 1)
- PLCG1 (phospholipase C gamma 1)
- PLCG2 (phospholipase C gamma 2)
- PLCH1 (phospholipase C eta 1)
- PLCH2 (phospholipase C eta 2)
- PLCZ1 (phospholipase C zeta 1)
- PLEKHM1 (pleckstrin homology and RUN domain containing M1)
- PLEKHM3 (pleckstrin homology domain containing M3)
- PLPP1 (phospholipid phosphatase 1)
- PLPP2 (phospholipid phosphatase 2)
- PLPP3 (phospholipid phosphatase 3)
- PNLIP (pancreatic lipase)
- PNLIPRP1 (pancreatic lipase related protein 1)
- PNLIPRP2 (pancreatic lipase related protein 2 (gene/pseudogene))
- PNLIPRP3 (pancreatic lipase related protein 3)
- PNPLA2 (patatin like domain 2, triacylglycerol lipase)
- PNPLA3 (patatin like domain 3, 1-acylglycerol-3-phosphate O-acyltransferase)
- PNPLA4 (patatin like domain 4, phospholipase and triacylglycerol lipase)
- PRKCA (protein kinase C alpha)
- PRKCB (protein kinase C beta)
- PRKCD (protein kinase C delta)
- PRKCE (protein kinase C epsilon)
- PRKCG (protein kinase C gamma)
- PRKCH (protein kinase C eta)
- PRKCI (protein kinase C iota)
- PRKCQ (protein kinase C theta)
- PRKCZ (protein kinase C zeta)
- PRKD1 (protein kinase D1)
- PRKD2 (protein kinase D2)
- PRKD3 (protein kinase D3)
- RAF1 (Raf-1 proto-oncogene, serine/threonine kinase)
- RAPGEF2 (Rap guanine nucleotide exchange factor 2)
- RASGRP1 (RAS guanyl releasing protein 1)
- RASGRP2 (RAS guanyl releasing protein 2)
- RASGRP4 (RAS guanyl releasing protein 4)
- RASSF1 (Ras association domain family member 1)
- ROCK1 (Rho associated coiled-coil containing protein kinase 1)
- ROCK2 (Rho associated coiled-coil containing protein kinase 2)
- SGMS1 (sphingomyelin synthase 1)
- SGMS2 (sphingomyelin synthase 2)
- SLC27A1 (solute carrier family 27 member 1)
- STAC3 (SH3 and cysteine rich domain 3)
- TNS2 (tensin 2)
- TRPC3 (transient receptor potential cation channel subfamily C member 3)
- TRPC6 (transient receptor potential cation channel subfamily C member 6)
- TRPC7 (transient receptor potential cation channel subfamily C member 7)
- UNC13A (unc-13 homolog A)
- UNC13B (unc-13 homolog B)
- UNC13C (unc-13 homolog C)
- VAV2 (vav guanine nucleotide exchange factor 2)
- VAV3 (vav guanine nucleotide exchange factor 3)

Gene list: DG(14:0/0:0/24:1n9)
Link: http://www.hmdb.ca/metabolites/HMDB55966
